# negative regulation of membrane repolarization during ventricular cardiac muscle cell action potential

Organism: Rattus norvegicus
Source: Gene Ontology annotations
Aspect: biological process
Evidence codes: IEA electronic annotation

Any process that stops, prevents or reduces the frequency, rate or extent of membrane repolarization during ventricular cardiac muscle cell action potential.

Genes annotated directly (1):
- Kcne3 (potassium voltage-gated channel subfamily E regulatory subunit 3): involved in, IEA

Identifier: GO:1905025
Synonyms: down regulation of membrane repolarization during ventricular cardiac muscle cell action potential; down-regulation of membrane repolarization during ventricular cardiac muscle cell action potential; downregulation of membrane repolarization during ventricular cardiac muscle cell action potential
Parent terms: is a regulation of membrane repolarization during ventricular cardiac muscle cell action potential; is a negative regulation of membrane repolarization during cardiac muscle cell action potential
Regulates: negatively regulates membrane repolarization during ventricular cardiac muscle cell action potential
